Adult Lymphoma
Homo sapiens, DisGeNET, all sources

UMLS: C1332206
Class: Neoplastic Process

Score 0.1 to 0.3 (52):
- AKT1 (AKT serine/threonine kinase 1)
- ALK (ALK receptor tyrosine kinase)
- FAS (Fas cell surface death receptor)
- ARR3 (arrestin 3)
- CCND1 (cyclin D1)
- BCL2 (BCL2 apoptosis regulator)
- BCL6 (BCL6 transcription repressor)
- BMI1 (BMI1 proto-oncogene, polycomb ring finger)
- BTK (Bruton tyrosine kinase)
- CASR (calcium sensing receptor)
- CD19 (CD19 molecule)
- MS4A1 (membrane spanning 4-domains A1)
- TNFRSF8 (TNF receptor superfamily member 8)
- CD40LG (CD40 ligand)
- CDKN2A (cyclin dependent kinase inhibitor 2A)
- CXADR (CXADR cell adhesion molecule)
- EZH2 (enhancer of zeste 2 polycomb repressive complex 2 subunit)
- IGH (immunoglobulin heavy locus)
- IL2 (interleukin 2)
- IL4 (interleukin 4)
- IL6 (interleukin 6)
- IL10 (interleukin 10)
- MME (membrane metalloendopeptidase)
- MYC (MYC proto-oncogene, bHLH transcription factor)
- MYD88 (MYD88 innate immune signal transduction adaptor)
- NCAM1 (neural cell adhesion molecule 1)
- NPM1 (nucleophosmin 1)
- ABCB1 (ATP binding cassette subfamily B member 1)
- PIK3CA (phosphatidylinositol-4,5-bisphosphate 3-kinase catalytic subunit alpha)
- PIK3CB (phosphatidylinositol-4,5-bisphosphate 3-kinase catalytic subunit beta)
- PIK3CD (phosphatidylinositol-4,5-bisphosphate 3-kinase catalytic subunit delta)
- PIK3CG (phosphatidylinositol-4,5-bisphosphate 3-kinase catalytic subunit gamma)
- PRKAR1A (protein kinase cAMP-dependent type I regulatory subunit alpha)
- MAPK1 (mitogen-activated protein kinase 1)
- SPG7 (SPG7 matrix AAA peptidase subunit, paraplegin)
- STAT3 (signal transducer and activator of transcription 3)
- TRBV20OR9-2 (T cell receptor beta variable 20/OR9-2 (non-functional))
- TNF (tumor necrosis factor)
- TP53 (tumor protein p53)
- BCL10 (BCL10 immune signaling adaptor)
- PDLIM7 (PDZ and LIM domain 7)
- NR1I3 (nuclear receptor subfamily 1 group I member 3)
- TRIM13 (tripartite motif containing 13)
- MALT1 (MALT1 paracaspase)
- TBC1D9 (TBC1 domain family member 9)
- SMUG1 (single-strand-selective monofunctional uracil-DNA glycosylase 1)
- CD274 (CD274 molecule)
- RTEL1 (regulator of telomere elongation helicase 1)
- KRT20 (keratin 20)
- AICDA (activation induced cytidine deaminase)
- MIR155 (microRNA 155)
- CXADRP1 (CXADR pseudogene 1)

Score below 0.1, mostly text-mined (1117):
ATM, CD40, IFNG, PRMT5, IGHV3-69-1, LOC102723407, CDK4, PDCD1, TCL1A, COMMD3-BMI1, LOC102724971, CD44, CSF3, IL15, MCL1, MSH2, PRL, PTEN, TCL1B, TNFSF13B, FOXP1, BIRC3, BCR, CASP3, CD27,
CD28, CD34, CDKN1B, EPHB2, IL2RA, JAK2, MTHFR, PRKN, PTPRC, TIAM1, CXCR4, IGHV3OR16-7, MUL1, CBLL2, BRCA2, CSF2, GBA1, HIF1A, HSP90AA1, IGF1, IL3RA, IRF4, ISG20, LGALS1, SH2D1A,
MDM2, MLH1, KMT2A, MMP9, NPR2, PAX5, STAT5B, TGFB1, VEGFA, BCL2L11, HPSE, CARD11, H3P10, ABL1, PRDM1, BRCA1, CASP2, CD80, CD38, CD47, CD79B, CDKN1A, CDKN2B, CSF1R, CTNNB1,
DDIT3, MTOR, TNFRSF9, IL18, MET, NFKB1, NFKB2, NOTCH1, PTGS2, PTPN6, REL, CXCL12, SOAT1, SOX11, STAT5A, TP73, NR0B2, HDAC9, HDAC6, RASGRP1, ARHGAP24, MAGT1, PWWP3A, MIR21, ACTB,
ADA, FASLG, BCL2L1, BRAF, CASP8, TNFSF8, CD48, CD70, CD74, CDK2, CDKN2C, CFL1, CHEK1, CCR5, CRK, MAPK14, CTLA4, DNMT3A, ATN1, EGFR, EGR1, EPHA7, ESR1, FCGR3A, FGFR1,
GLB1, GSTP1, GZMB, H2AX, HLA-A, IL1A, IL1B, ITGAM, ITGB2, JAK3, JUN, LAIR1, MGMT, ABCC1, MTR, MUC1, NME1, NOS2, MAPK3, MAP2K1, PTPN2, RAC1, RAG2, TNFAIP3, TRAF1,
TRAF3, TYK2, UBE2I, UCHL1, XRCC1, AIMP2, MAFK, KMT2D, CDR3, TRRAP, TNFSF10, PER2, GRAP2, EEF1E1, ABCB6, ZNF197, CIB1, AHSA1, SUB1, PHB2, KLRK1, SIRT1, TNFRSF13B, RNF19A, POLDIP2,
IL21R, ATRAID, TET2, LAMTOR1, MYDGF, DCLRE1C, TNFRSF13C, TPPP2, NCR3LG1, LOC390714, LINC01194, MIR17HG, KLRC4-KLRK1, H3P12, LOC105379528, NAT1, NAT2, ABO, ACVRL1, AFP, AHR, AMH, ANPEP, APAF1, XIAP,
APOE, ATR, B2M, BAK1, BAX, BCL2A1, TNFRSF17, BSG, SERPING1, RUNX1, CCND2, CCND3, CD1D, CD14, CD22, CD33, CD79A, CDK1, CDKN2D, CKS1B, CREB1, CREBBP, DCC, RCAN1, EGF,
EIF4EBP1, ENO2, EP300, ERCC2, ERCC5, ESR2, ETS1, F9, FCGR3B, FOXO1, FLT4, FN1, FOS, FOSB, GRN, GSTT1, MSH6, TLX1, HSPA5, HTC2, IDH2, IL1R1, IL1RN, IL7, IL9,
IL13, INPP5D, IRF5, ITK, JUNB, JUND, KIR3DL1, KIT, KRAS, LAG3, LAMC2, RPSA, STMN1, LBR, LGALS7, CD99, CXCL9, MT-CO2, MYCN, NBN, NEDD8, NOS1, NOTCH2, ROR1, ODC1,
SERPINA5, PDGFRB, PIM1, PON1, POU2AF1, PPARG, PTPN1, PTPN11, RAG1, RASGRF1, REG1A, RET, S100A9, CCL4, CCL5, CX3CL1, SELE, SKP2, SLC2A1, SLPI, SNAP25, SNCA, SOD2, SOS1, STAT1,
STAT4, STAT6, SYK, MAP3K7, THBS1, TLE1, TLR1, TPM3, HSP90B1, TRAF6, UCN, UCP1, KDM6A, VCAM1, XPA, ZAP70, ZFP36, ZBTB17, TNFSF11, DYNLL1, TNFSF13, TNFRSF14, TNFRSF6B, TNFRSF10A, PIAS2,
MTA1, SLC16A4, SLC16A3, PPIG, CARTPT, HERPUD1, DLEC1, CDK2AP2, DLC1, CLEC10A, CXCL13, IL24, RPP14, NINL, STAB1, PHLPP1, BRD4, GNL3, HPGDS, LAMTOR2, SETD2, ERVW-1, FOXP3, TLR7, IL23A,
SF3B6, MAP3K20, BCL11A, IL17D, TLR9, AHI1, BCOR, LXN, PLSCR4, RHOJ, APOBEC3G, BCL11B, MARCKSL1, WLS, ASRGL1, PARP9, SYVN1, BMF, DNER, NLRP3, SLCO6A1, CKS1BP7, TXLNA, IL27, RICTOR,
STING1, GSTK1, MIR203A, LGALS7B, HOTAIR, MTCO2P12, ERVK-32, H3P13, H3P8, ACOX1, ADM, JAG1, AKT2, ALOX12, ALOX15, ALPI, ALPP, AMELX, ANXA1, ANXA2, ANXA5, APC, AIRE, APEX1, AQP3,
AR, RHOA, RHOH, ARRB1, ARRB2, STS, ASS1, AXL, BAD, BGN, BLM, BMP4, BMP6, BTG1, BUB1, BUB1B, C1QBP, FMNL1, CA12, DDR1, CALM1, CALM2, CALM3, CALR, CAMLG,
CAPN1, CASP1, CASP5, CASP9, CASP10, CAT, RUNX2, CBFA2T3, RUNX3, KRIT1, CD3G, CD247, CD37, CD59, CD68, CDC25A, CDC25B, CDC42, CDH1, CDK6, CDK7, CDK9, CEBPA, CEL, CETP,
CHD1, CHGA, CLU, CLTA, CLTC, CMA1, CCR6, CCR7, COMT, COX8A, CPOX, CR2, ATF2, CRP, CSF1, CSNK2A1, CSNK2A2, CTAG1B, CTPS1, CUX1, CX3CR1, CYP1A1, CYP2B6, CYP17A1, CD55,
DAPK1, DCK, ACE, GADD45A, DDX6, DES, NQO1, DLX5, DNASE1, DYNC1H1, DNMT3B, DNTT, ARID3A, E2F1, EGR3, EIF1AX, EIF4A1, EIF4A2, EIF4G2, ELANE, ELF4, ENG, EPAS1, EPHA4, EPHX1,
ERBB2, ERG, ETV5, ETV6, EWSR1, F8, F10, PTK2B, FBN1, FCER2, FCGR2A, FES, FGF6, FGFR3, FH, FKBP1A, FKBP1AP1, FKBP1AP2, FKBP1AP3, FKBP1AP4, FLNB, FLT3, FMOD, G6PD, XRCC6,
GAS6, GCG, GDNF, GEM, GFI1, GH1, GH2, GJB2, GNA12, GOT2, GPI, CXCR3, GPR34, GPX1, GRB2, GRIA3, NR3C1, GRM3, GSK3A, GSK3B, GSTM1, GUCY2D, HBB, HBZ, HDAC2,
HEXA, HFE, HGF, HLA-B, HLA-C, HLA-DRB1, HLA-G, HMBS, HMGB1, HMGB2, HMMR, NR4A1, TLX2, HPR, HRAS, HSF1, HSPA1A, HSPA1B, HSPA1L, HSPA2, HTR1A, IAPP, ICAM1, ICAM3, IDH1,
IFI27, IFNA1, IFNA13, IGKV@, IGL, IKBKB, IL2RG, IL5, CXCL8, IL9R, IL10RA, IL12RB1, IL17A, CXCL10, INSM1, IRAK1, IRF1, IRF7, IRS1, ISL1, ITGA4, ITGAX, EIF6, JAK1, KIR2DL4,
KIR2DS1, KIR3DL2, KLRC1, KLRD1, LCK, LGALS3, LMNA, LRP1, LTB, LUM, LYL1, LYN, MAD2L1, SMAD1, SMAD2, SMAD5, MAOA, MBL2, CD46, MDM4, MECP2, MEFV, MIP, MKI67, FOXO4,
MPL, MPO, MRC1, MSH3, MST1R, MTAP, MTX1, MVD, MXI1, NDUFAB1, NF1, NFATC1, NFKBIA, NGF, CNOT2, NOTCH3, PNP, NPC1, NSF, NT5E, NTRK1, OAS3, ODF1, OPRK1, P2RX7,
PAEP, PRDX1, PCNA, PDCD2, PDE4A, PDGFRA, SERPINF1, PFDN5, PGF, SERPINA1, PKNOX1, PLK1, PLXNA2, PML, POMC, POU2F2, POU5F1, PPIA, PPID, PPP1R3A, PREP, PRF1, PRKCB, MAPK8, PRLR,
RELN, PRTN3, PSMB6, PSMB9, PSMD2, PSMD9, PTGDR, PTGDS, PTK2, PTK7, PTPN13, PTPRA, RAD23B, RAD51B, RAF1, RARA, RB1, RBL2, RBP1, RFC1, RGS1, RGS13, RIT1, RNASE3, RNF2,
BRD2, ABCE1, RORB, RPE65, RPL22, RRBP1, S100A4, S100A8, SAI1, SATB1, CCL2, CCL3, CCL17, CCL19, CCL20, SEL1L, SET, SHBG, SHH, PMEL, SLAMF1, SLC2A3, SLC7A4, SLC16A1, SLC19A1,
SLC22A2, SMARCA1, SMARCA4, SNRPN, SPIB, SPN, SPP1, SRI, TRIM21, SSB, SST, SSX2, ST14, STAT2, SULT1E1, STK4, STXBP2, TAL1, CNTN2, ZEB1, TCP1, TRB, TRG, TRGC1, TERF1,
TFAM, TFRC, TGFA, TGFBR1, THOP1, TIMP1, TIMP2, TJP1, TK1, TLE2, TLE3, TLE4, TLR3, TNFRSF1B, TP53BP2, NR2C2, TSG101, TTR, TWIST1, TNFRSF4, TYMS, TYRO3, UBE2B, SLC35A2, UGT1A,
UCK2, UVRAG, VCP, VIP, VWF, WAS, WIPF1, WEE1, WNT5A, XBP1, XBP1P1, XPO1, XRCC3, YY1, ZFX, ZMYM2, BTG2, PAX8, RAB7A, EPM2A, KAT6A, NR4A3, SLC7A5, COIL, H4C9,
H4C1, H4C4, H4C6, H4C12, H4C11, H4C3, H4C8, H4C2, H4C5, H4C13, H4C14, MAD1L1, GPR65, RAE1, CNTNAP1, DGKZ, USO1, TP63, BECN1, HYAL2, ADAM19, TNFSF14, TNFRSF18, TNFRSF10C, TNFRSF10B,
INPP4B, CES2, NRP1, CFLAR, CCN4, NR1I2, SGCE, SOCS3, PKD2L1, PRC1, SMC3, IL33R, AURKB, KLF4, COX5A, RECQL4, LPXN, NCR1, ITM2B, PTGES, CDC42BPB, APOBEC3B, NFE2L3, SART3, HDAC4,
MTSS1, SPATA2, TELO2, KIF14, HS3ST2, MVP, PIGK, SPRY2, TFG, KLF2, CFDP1, RBM14, NXF1, ZNRD2, P3H3, ANP32B, MRPL28, GNLY, CD226, DCTN6, GNA13, PLK4, HSPH1, FRS2, ADAM28,
HCST, CKAP4, COPS5, SLC27A5, ATF7, PIM2, CORO1A, RASSF1, PTGDR2, DCTN3, CHP1, TREX1, STK38, TPX2, SETX, SPART, RCOR1, ATMIN, SMCHD1, DICER1, MLYCD, NOMO1, ISCU, CBX7, PRAME,
SEC14L2, CD2AP, PPP1R15A, SH3BP4, RAD54B, NOCT, PART1, IBTK, PTPN22, TINF2, MYCBP, HSPB8, SND1, EIF3K, TMEM97, MCAT, IGHV3-41, IGHJ5, DLL1, IGKV3-20, IGKV3-15, MCTS1, NXT1, PYCARD, UHRF1,
BLNK, SENP1, ICOS, LRP12, SMARCAL1, IL22, GEMIN4, IGK, F11R, TMED7, NDUFA13, LEF1, PLEKHO1, ZBTB7A, UBR5, TRPV2, ISYNA1, ETV7, NT5DC3, HDAC7, GDE1, WWOX, ADA2, RIPK4, POLE3,
PIMREG, DDX4, LY6K, PGPEP1, CASZ1, PINX1, TMEM176A, IL17RB, ENOSF1, ATF7IP, CCAR1, DHX32, ALLC, USE1, PBK, DIABLO, SPHK2, SMYD2, UTP3, TIGAR, AHRR, ZNF608, HACE1, WDR48, CXCL16,
TP53INP2, CREBZF, IL21, PLEKHA2, BACH2, CPAT1, GAS5, ERVK-6, IL25, RTN4R, VTCN1, RTL10, CCDC51, TBL1XR1, PALB2, E2F8, MYH14, CAMKMT, NANOG, MAP3K19, RNF34, ULBP1, PDCD1LG2, SGPP1, VOPP1,
FIP1L1, FCRL5, FCRL4, DOHH, CDCA7, MIXL1, ABRAXAS1, ASCC2, SETD3, HVCN1, RNASE7, GLIS2, KDM2B, INSM2, HAVCR2, ADGRG7, HSH2D, DIXDC1, DPP9, CCDC34, DERL3, MTG1, FOXP2, CMTM1, DBA2,
TIRAP, H4C16, KRT222, RBM45, PASD1, CACUL1, RC3H1, BTLA, TMTC3, DDX53, CLEC4C, MLKL, ACSF3, CRTC2, KLHDC8B, TRIM65, UNC13D, LNX2, CTAG1A, TTC41P, NUTM1, GCSAM, NCR3, NEAT1, KCNRG,
CYP4V2, SERPINA9, CLEC4D, RAB7B, ZC3H12D, ABCB5, SLC35B2, TICAM2, ASPG, MALAT1, UOX, MIR10B, MIR124-1, MIR125A, MIR139, MIR142, MIR143, MIR150, MIR152, MIR15B, MIR17, MIR18A, MIR187, MIR197, MIR200B,
MIR205, MIR210, MIR221, MIR222, MIR223, MIR31, MIR320A, MIR34A, MIR34B, MIR93, TARP, MIR376A1, H4C15, POU5F1P3, POU5F1P4, LINC00273, SCFV, ANXA8, NCF1, RUMY2, MIR633, SSX2B, ANXA8L1, CCR2, RUMY1,
KIR2DS2, MEF2B, TMED7-TICAM2, MIR711, INAFM2, RBM14-RBM4, ERVK-20, ERVK-18, MSE, ROR1-AS1, MIR7977, TP53COR1, LOC110806263, LINC02605, H3P9, H3P23, H3P11
